Organism: Homo sapiens
Source: DSigDB
Evidence: Therapeutic Target Database

Inhibitor (4):
AVPR2 OXTR AVPR1A AVPR1B

Compound: CHEMBL375325
